# intellectual disability, autosomal recessive 42

Organism: Homo sapiens
Source: GenCC gene-disease validity submissions

Genes (1):
- PGAP1 (post-GPI attachment to proteins inositol deacylase 1): strong (autosomal recessive, Labcorp Genetics (formerly Invitae)) PMID:10529425 PMID:17711852; strong (autosomal recessive, G2P) PMID:24784135 PMID:25804403; strong (autosomal recessive, PanelApp Australia) PMID:24482476 PMID:24784135

Identifier: MONDO:0014348
